polycystic ovaries
Homo sapiens, Harmonizome dataset HPO Gene-Disease Associations

A complex disorder characterized by infertility, HIRSUTISM; OBESITY; and various menstrual disturbances such as OLIGOMENORRHEA; AMENORRHEA; ANOVULATION. Polycystic ovary syndrome is usually associated with bilateral enlarged ovaries studded with atretic follicles, not with cysts. The term, polycystic ovary, is misleading. (Experimental Factor Ontology, EFO_0000660)

Link: http://compbio.charite.de/hpoweb/showterm?id=HP:0000147
Set type: phenotype
Association: gene-phenotype associations by mapping disease genes to disease phenotypes
Measurement: association by data aggregation

Genes (71):
- NR5A1 (nuclear receptor subfamily 5 group A member 1)
- BSCL2 (BSCL2 lipid droplet biogenesis associated, seipin)
- LZTFL1 (leucine zipper transcription factor like 1)
- HARS2 (histidyl-tRNA synthetase 2, mitochondrial)
- IFT27 (intraflagellar transport 27)
- CBX2 (chromobox 2)
- BBS5 (Bardet-Biedl syndrome 5)
- NPHP1 (nephrocystin 1)
- GTF2IRD1 (GTF2I repeat domain containing 1)
- SDHD (succinate dehydrogenase complex subunit D)
- SDHC (succinate dehydrogenase complex subunit C)
- BBS9 (Bardet-Biedl syndrome 9)
- MSX1 (msh homeobox 1)
- ANTXR2 (ANTXR cell adhesion molecule 2)
- POR (cytochrome p450 oxidoreductase)
- DMRT2 (doublesex and mab-3 related transcription factor 2)
- PLG (plasminogen)
- CEP290 (centrosomal protein 290)
- ARL6 (ARF like GTPase 6)
- NR0B1 (nuclear receptor subfamily 0 group B member 1)
- WDPCP (WD repeat containing planar cell polarity effector)
- CLIP2 (CAP-Gly domain containing linker protein 2)
- DHH (desert hedgehog signaling molecule)
- BBIP1 (BBSome interacting protein 1)
- PPARG (peroxisome proliferator activated receptor gamma)
- TRIM32 (tripartite motif containing 32)
- BMP15 (bone morphogenetic protein 15)
- PSMC3IP (PSMC3 interacting protein)
- PIK3CA (phosphatidylinositol-4,5-bisphosphate 3-kinase catalytic subunit alpha)
- SDHB (succinate dehydrogenase complex iron sulfur subunit B)
- HSD17B4 (hydroxysteroid 17-beta dehydrogenase 4)
- KLLN (killin, p53 regulated DNA replication inhibitor)
- FOS (Fos proto-oncogene, AP-1 transcription factor subunit)
- TTC8 (tetratricopeptide repeat domain 8)
- BBS1 (Bardet-Biedl syndrome 1)
- LARS2 (leucyl-tRNA synthetase 2, mitochondrial)
- SDCCAG8 (SHH signaling and ciliogenesis regulator SDCCAG8)
- MKS1 (MKS transition zone complex subunit 1)
- SOX3 (SRY-box transcription factor 3)
- DMRT1 (doublesex and mab-3 related transcription factor 1)
- PPP1R3A (protein phosphatase 1 regulatory subunit 3A)
- CAV1 (caveolin 1)
- LIMK1 (LIM domain kinase 1)
- INSR (insulin receptor)
- MKKS (MKKS centrosomal shuttling protein)
- PTEN (phosphatase and tensin homolog)
- MAP3K1 (mitogen-activated protein kinase kinase kinase 1)
- PTCH1 (patched 1)
- NSDHL (NAD(P) dependent 3-beta-hydroxysteroid dehydrogenase NSDHL)
- ATM (ATM serine/threonine kinase)
- AGPAT2 (1-acylglycerol-3-phosphate O-acyltransferase 2)
- SOX9 (SRY-box transcription factor 9)
- GNAS (GNAS complex locus)
- AKT2 (AKT serine/threonine kinase 2)
- FSHR (follicle stimulating hormone receptor)
- SRY (sex determining region Y)
- CLPP (caseinolytic mitochondrial matrix peptidase proteolytic subunit)
- BBS7 (Bardet-Biedl syndrome 7)
- ALMS1 (ALMS1 centrosome and basal body associated protein)
- RFC2 (replication factor C subunit 2)
- GTF2I (general transcription factor IIi)
- BBS2 (Bardet-Biedl syndrome 2)
- BBS10 (Bardet-Biedl syndrome 10)
- BAZ1B (bromodomain adjacent to zinc finger domain 1B)
- TBL2 (transducin beta like 2)
- AKT1 (AKT serine/threonine kinase 1)
- BBS12 (Bardet-Biedl syndrome 12)
- LMNA (lamin A/C)
- HNF1A (HNF1 homeobox A)
- BBS4 (Bardet-Biedl syndrome 4)
- ELN (elastin)
